Organism: Caenorhabditis elegans
Source: Alliance of Genome Resources disease annotations
Evidence codes: IEA electronic annotation

Associated genes (1):
- arx-3 (Actin-related protein 2/3 complex subunit): implicated via orthology, IEA based on ARPC1B (Hsa)

Disease: immunodeficiency 71
A combined immunodeficiency characterized by thrombocytopenia, impaired neutrophil and T-cell chemotaxis, impaired T-cell activation, and onset in infancy or early childhood of recurrent infections and inflammatory features that has material basis in homozygous or compound heterozygous mutation in the ARPC1B gene on chromosome 7q22.1.
Identifier: DOID:0112004
Synonyms: ARPC1B-RELATED CONDITION; IMD71; immunodeficiency-71 with inflammatory disease and congenital thrombocytopenia; platelet abnormalities with eosinophilia and immune-mediated inflammatory disease; PLTEID
Parent terms: is a autosomal recessive disease; is a combined immunodeficiency; is a blood platelet disease; is a Eosinophilia; is a Inflammation
